Disease: autosomal recessive nonsyndromic deafness 57
Species: Homo sapiens
Database: Alliance of Genome Resources disease annotations
Description: An autosomal recessive nonsyndromic deafness characterized by symmetric bilateral moderate to severe hearing loss that has material basis in homozygous or compound heterozygous mutation in the PDZD7 gene on chromosome 10q24.31.
Identifier: DOID:0111635
Synonyms: autosomal recessive deafness-57; DFNB57; HEARING LOSS, AUTOSOMAL RECESSIVE 57
Parent terms: is a autosomal recessive nonsyndromic deafness
Evidence codes: IAGP association of genotype and phenotype

Associated genes (1):
- PDZD7 (PDZ domain containing 7): implicated, IAGP
